Gene list: Respiratory syncytial virus matrix (M2/22K) (gene: M2)
Species: Homo sapiens
Database: Enrichr library Virus-Host PPI P-HIPSTer 2020
Set type: human proteins that interact, or are predicted to interact, with a virus or viral protein
Resource: http://phipster.org/

Genes (13):
YWHAE, STAT1, YWHAZ, GRB2, DNMBP, YWHAQ, SRC, EP300, STAT3, YWHAG, SFN, YWHAH, APP
